Organism: Danio rerio
Source: Alliance of Genome Resources disease annotations
Evidence codes: IEA electronic annotation

Associated genes (1):
- dph1 (diphthamide biosynthesis 1): implicated via orthology, IEA based on DPH1 (Hsa), Dph1 (Mmu)

Disease: diphthamide deficiency syndrome 1
A diphthamide deficiency syndrome that has material basis in homozygous or compound heterozygous mutation in the DPH1 gene on chromosome 17p13.3.
Identifier: DOID:0070477
Synonyms: DEDSSH1; developmental delay with short stature, dysmorphic facial features, and sparse hair 1; developmental delay with short stature, dysmorphic features, and sparse hair; DPH1-RELATED CONDITION; DPH1 syndrome; Loucks-Innes syndrome
Parent terms: is a diphthamide deficiency syndrome; is a syndrome; is a Growth Disorders; is a Psychomotor Disorders; is a Craniofacial Abnormalities
